Mercury poisoning
Homo sapiens, Enrichr library Rare Diseases AutoRIF ARCHS4 Predictions

Set type: genes associated with a disease
Resource: https://amp.pharm.mssm.edu/geneshot/

Genes (200):
OSGIN1, IL13RA1, SEPHS2, CYP27A1, MAOB, CYP2D6, MAPKAPK2, ACP2, CES1, APOC3, RP4-608O15.3, PACSIN2, WBP2, AKR1C4, CFB, RXRA, OGFR, SAA4, HGD, ANGPTL3, APH1A, RAB5C, ACSM5, PSAP, GJB1,
CTSA, UGT2B7, SLC66A2, MOGS, CREG1, LDHD, PROC, GNB2, ARG1, ARHGEF11, TDO2, SLC22A7, PCYT2, PFKFB3, F2, TAOK2, HSD17B6, SLC2A2, ITIH3, FCGRT, TICAM1, GAA, UGT2B4, TJP2, NAGLU,
SIRPA, TMEM127, ABCD1, PNPLA6, C4BPA, ILRUN, NUCB1, PLEKHM2, EPHX1, CD68, APOH, TRIP10, ITIH4, C8A, SELENOP, MINK1, ADH1A, SERPINC1, UPF1, UGT2B10, HPR, CTSD, F11, FLII, GRN,
INF2, STK40, LAMP1, TPD52L2, FURIN, SPHK1, FGB, HAO2, ORM1, AGXT, HPD, MGAT4B, NINJ1, EHD1, BAAT, PCK2, INHBC, APOA5, CPB2, ZDHHC5, AOX1, ACADVL, ALDH4A1, SLCO2B1, CFHR5,
C4A, C8B, RP5-966M1.6, SRC, UGT1A4, CYP2C8, APOC1, SLCO1B1, ASL, CEBPB, KNG1, C6, SQSTM1, AKT1S1, F9, TFE3, POR, ANG, SDF4, CTSZ, RAB35, ADH6, PAH, TNS3, GLYCTK,
SERPINF2, CFHR2, SPSB1, PLG, ITIH1, TMEM63B, SEC16B, ISY1-RAB43, C3, HP, ORM2, F7, TNIP1, MST1, SLC39A14, PRODH2, TRIM25, MTND4P20, CLUH, SBNO2, APOC4-APOC2, STEAP3, SERPINA1, C3P1, FGA,
P4HB, BOK, BCL3, CYP4A11, SERPINA4, AMBP, MAN2B1, CAPNS1, SLC38A3, TOM1, SQOR, TPCN1, SLC4A2, TMBIM1, CYP2C9, DPYS, F13B, FGL1, GLUD1, VTN, C2, PPIF, AFM, CHMP4B, GRINA,
ACSL1, AGPAT3, APOC2, ATRN, TOLLIP, MBL2, FTCD, NECTIN2, HAO1, PXDC1, ASGR2, SRXN1, PC, HPX, ABCG8, MAFG, MAT1A, MGAT1, SLC22A1, ARHGEF10L, ALB, GYS2, CLPTM1, SEC61A1, CERS2
